PD229202
Homo sapiens, Probes & Drugs

Targets (5):
- NPC1 (NPC intracellular cholesterol transporter 1): biochemical pActivity 5.4
- POLB (DNA polymerase beta): biochemical pActivity 5.25
- RAB9A (RAB9A, member RAS oncogene family): biochemical pActivity 5.5
- ATM (ATM serine/threonine kinase): biochemical pActivity 6.0
- RORC (RAR related orphan receptor C): biochemical pActivity 5.45
